Organism: Mus musculus
Source: Mouse Genome Informatics, Mammalian Phenotype annotations of single-gene genotypes

Genes whose perturbation gives this phenotype (34):
- Abca12 (ATP-binding cassette, sub-family A member 12): Abca12<tm1Shzu>/Abca12<tm1Shzu> PMID:18632686
- Alo1: Alo1/Alo1<+> PMID:15854131; Alo1/Alo1 PMID:15854131
- Alo2: Alo2/Alo2 PMID:15854131; Alo2/Alo2<+> PMID:15854131
- Alox12b (arachidonate 12-lipoxygenase, 12R type): Alox12b<mmy>/Alox12b<mmy> PMID:17429434; Alox12b<tm1.1Krie>/Alox12b<tm1.1Krie> PMID:17403930
- Cers3 (ceramide synthase 3): Cers3<tm1.1Rsnd>/Cers3<tm1.1Rsnd> PMID:22038835
- Ctse (cathepsin E): Ctse<tm1Kjy>/Ctse<tm1Kjy> PMID:14769879
- Cyp4f39 (cytochrome P450, family 4, subfamily f, polypeptide 39): Cyp4f39<em1Akih>/Cyp4f39<em1Akih> PMID:31356814
- Dgat1 (diacylglycerol O-acyltransferase 1): Dgat1<tm1Far>/Dgat1<tm1Far> PMID:19028692
- Dsg4 (desmoglein 4): Dsg4<arm>/Dsg4<arm>
- E2f2 (E2F transcription factor 2): E2f2<tm1Zubi>/E2f2<tm1Zubi> PMID:11754817
- Elovl1 (ELOVL fatty acid elongase 1): Elovl1<tm1.1Akih>/Elovl1<tm1.1Akih> PMID:23689133
- Elovl4 (ELOVL fatty acid elongase 4): Elovl4<tm1Wked>/Elovl4<tm1Wked> PMID:17356513
- Ercc2 (excision repair cross-complementing rodent repair deficiency, complementation group 2): Ercc2<tm3Jhjh>/Ercc2<tm3Jhjh> PMID:16904611
- Gba1 (glucosylceramidase beta 1): Gba1<tm1Rlp>/Gba1<tm1Rlp> PMID:9482915; Gba1<tm2Rlp>/Gba1<tm2Rlp> PMID:9482915; Gba1<tm1.1Clk>/Gba1<tm1.1Clk> PMID:17079175; 1 more
- Hbb (hemoglobin beta chain complex): Hbb<d4>/Hbb<d4> PMID:3839762
- Il36rn (interleukin 36 receptor antagonist): Il36rn<tm1Kopf>/Il36rn<tm1Kopf> PMID:23064362
- Irf2 (interferon regulatory factor 2): Irf2<tm1Mak>/Irf2<tm1Mak> PMID:11114377
- Itgb2 (integrin beta 2): Itgb2<tm1Bay>/Itgb2<tm1Bay> PMID:8700894; Itgb2<tm2Bay>/Itgb2<tm2Bay> PMID:9653089; Itgb2<tm1Bay>/Itgb2<tm1Bay> PMID:12819024
- Kit (Kit proto-oncogene receptor tyrosine kinase): Kit<tm4.1Bsm>/Kit<+> PMID:22652566
- Krt10 (keratin 10): Krt10<tm1Tmm>/Krt10<tm1Tmm> PMID:8603923; Krt10<tm1Tmm>/Krt10<+> PMID:8603923
- Lamc2 (laminin, gamma 2): Lamc2<jeb>/Lamc2<jeb> PMID:20336083
- Nfkbia (nuclear factor of kappa light polypeptide gene enhancer in B cells inhibitor, alpha): Nfkbia<tm1Fey>/Nfkbia<tm1Fey> PMID:11067893
- Nfkbiz (nuclear factor of kappa light polypeptide gene enhancer in B cells inhibitor, zeta): Nfkbiz<tm1Aki>/Nfkbiz<tm1Aki> PMID:18441309
- Pkp3 (plakophilin 3): Pkp3<tm1.1Fvr>/Pkp3<tm1.1Fvr> PMID:18079750
- Pnpla1 (patatin-like phospholipase domain containing 1): Pnpla1<tm1.1Fpwr>/Pnpla1<tm1.1Fpwr> PMID:27751867
- Pstpip2 (proline-serine-threonine phosphatase-interacting protein 2): Pstpip2<Lupo>/Pstpip2<Lupo> PMID:16397132
- Relb (Relb proto-oncogene, NFKB subunit): Relb<tm1Brv>/Relb<tm1Brv> PMID:10940923
- Rgsc1085: Rgsc1085/Rgsc1085<+>
- Sharpin (SHANK-associated RH domain interacting protein): Sharpin<cpdm>/Sharpin<cpdm> PMID:8362989
- Socs3 (suppressor of cytokine signaling 3): Socs3<tm1Jni>/Socs3<tm1Jni> PMID:10490101
- Spink5 (serine peptidase inhibitor, Kazal type 5): Spink5<tm1Hov>/Spink5<tm1Hov> PMID:15619623
- St14 (suppression of tumorigenicity 14 (colon carcinoma)): St14<tm1Bug>/St14<tm1Bug> PMID:12032844
- Tgm1 (transglutaminase 1, K polypeptide): Tgm1<tm1Kfyn>/Tgm1<tm1Kfyn> PMID:9448282
- Xpa (xeroderma pigmentosum, complementation group A): Xpa<tm1Hvs>/Xpa<tm1Hvs> PMID:19114557

Phenotype: reddish skin
skin has a more intense ruddy appearance than normal, often due to capillary congestion
Identifier: MP:0001190
Synonyms: erythema; erythematous skin
Parent terms: is a abnormal skin appearance
